mRNA destabilization (GO:0061157)
Danio rerio, FishEnrichr library GO Biological Process 2018

Set type: genes annotated to a Gene Ontology biological process

Genes (13):
cth1, mettl14, mettl16, mettl3, pabpc1b, rbm24a, sb:cb81, ythdf2, zfp36l1a, zfp36l1b, zfp36l2, zgc:114130, zgc:162730
